Organism: Homo sapiens
Source: KEA3, PIPs library
Content: binding partners predicted by PIPs

Interacting proteins (9):
PABPC4, RAD50, EIF4E, CREBBP, CGA, TRAF1, EIF5, PABPC1, NUP50

Kinase: NEK1 (NIMA related kinase 1)
